Gene set: RH4
Species: Homo sapiens
Database: Enrichr library DepMap WG CRISPR Screens Broad CellLines 2019
Set type: genes whose CRISPR knockout reduces the fitness of a cancer cell line
Resource: https://depmap.org/

Genes (354):
EIF4E2, GPATCH8, CDK4, NCR2, STRN3, ANKRD52, LRRC73, TVP23C, ZNF85, NSUN4, ACSL3, MINDY2, RFFL, C17orf58, ZBTB2, OGFOD1, CYP27B1, MED25, MSH2, DAXX, TRNAU1AP, ASNS, UCHL5, PUS3, ADAT3,
BRD2, COX6A1, ASCC3, CHTOP, FANCE, GGN, SLC26A8, ATP5F1A, HSD11B1L, KRTAP9-4, CIAO2A, XYLT2, SRD5A3, MARCHF5, ATXN7L3, COG6, HSPA1A, DRC5, KRTCAP2, EIF3J, UBE2T, PAGR1, UBE3D, FH, FZR1,
MBD3, DHX29, EAPP, ACACA, LARP4, ZC3H4, STX10, DHRS4, GSTA2, H2BC3, AKT1, LTB4R2, FANCC, PFDN4, UQCC2, H2BC10, PSMD9, CLPS, MYO18A, MRM2, TMED10, TWF1, CCNC, CDYL, HNRNPCL1,
MICOS13, PPME1, REXO2, TMEM208, DDA1, NAGLU, NFE2L1, PNISR, FANCM, FRS3, ATMIN, ADPRS, MPZL1, DDN, HCRTR1, OR4N2, PAX3, HSP90AB1, SCNM1, FLOT1, SEC23IP, MZF1, LST1, ATIC, COX11,
POLG, AKIRIN1, GATAD2A, UPF3A, LLPH, FANCF, MDC1, CWF19L1, C12orf56, PTDSS1, FANCI, SERF2, TAF5L, XRCC1, FAAP24, PIGH, CEP152, IDH3A, EGLN2, DNAJB6, PAICS, ASCC2, MAD2L1BP, ATP1B3, FOXO1,
ARMC6, VPS36, YTHDF2, SAYSD1, DDI2, GNB2, RHOF, SIVA1, TBC1D22B, DNMT1, OGFR, ZC3H11A, HAPLN2, ZFAND3, NBPF15, OR2A1, RPL13A, HEXIM1, NUP50, EXOC2, KNTC1, TFDP2, TSC22D2, DSCC1, RBM33,
MATR3, MARCHF9, H2BC18, DMKN, KIFC1, SYNCRIP, EHMT2, SGPP1, LUC7L2, FANCL, FANCA, WSB2, TMEM97, SLX9, GPHRA, TRMT61A, RBX1, PFAS, METTL23, LCE1E, UBE2Q1, OXSM, MINDY1, LRRC1, DPPA2,
NPM3, POTEI, MRPL46, NSMCE4A, NRDC, VPS52, ZNF174, CDCA3, CLPX, IRS1, CUL7, PRPF39, RNASEH2B, RPIA, ZBTB7A, STAMBP, SRRD, GTF2I, DDX19B, CD2BP2, CS, ACD, PRAMEF5, KPNA6, OVOL2,
KBTBD2, JUN, ATF6B, TADA1, TEF, CENPP, TUBD1, CEP55, ZBTB12, PEF1, RPL22L1, RBM4, MSRB1, EPC2, NKX2-5, IER3, RNASEH2A, H2AC18, ZNF318, MICB, PDE12, PARN, STRA13, USP17L5, TULP1,
ZNF506, SUDS3, ASF1A, ARID2, GART, DERL2, CPAMD8, ZEB2, DDX39B, FOXC2, IGF1R, FCGR1BP, CFB, AP1G2, C6orf15, RPP25L, HAX1, EP300, VPS45, GOLGA6L6, MYOD1, FANCG, CLK2, QKI, ADSS2,
CCND3, LCN10, CTU1, CHTF18, MAP3K4, TAF3, EAF1, HSPA8, DCPS, RAD1, PDZK1IP1, RNF25, TRIP6, DROSHA, FAAP20, DND1, ZKSCAN5, SPDYE1, CAD, MRPL22, MRPS28, C3orf38, MRPL23, TRIM49C, GABPB1,
SLC35B2, NPIPA5, GOLGA6B, NXT1, FOXL2, MAPKAP1, VPS54, DCTD, KLF16, ARHGAP11B, EMC2, ZC3H15, ZNF511, KIF2C, MECR, CCDC78, MAPK14, SGCE, TRIT1, TEAD3, OGA, ARHGAP9, STAG1, CSDE1, STN1,
UBE2C, USE1, ANKRD17, TRNP1, RPL35A, CENPS, CREBBP, FDX2, TAF6L, TMCO6, ABT1, SPATS1, PTCD1, HLA-G, RBIS, TSSK3, ANKRD11, H2BC21, TYMS, H2BC15, UMPS, PIK3CA, ATP6V0D1, IFNLR1, MRPL24,
FPGS, OPA1, PDCD6IP, CENPU, FAAP100, H4C15, ATP23, PAXIP1, ASPM, POLH, GOLGA6L10, APOC1, LYPLA2, TIGD1, TEPSIN, SNRPA, PPIAL4D, ERCC4, RARRES2, PUM1, HS6ST1, MTHFD1, C4A, H4C12, TREML2,
DLK2, PSAT1, MIMS1, INO80B
